PMC10319845-mmc5.xlsx-231 siE siRA siRB down-siRelB Down
Homo sapiens, Enrichr library Rummagene signatures

Study: PMC10319845
Set type: gene sets mined from supplementary tables of open-access papers
Resource: https://rummagene.com/

Labelled down (692):
PRR3, DSE, RBBP8, STK24, ARHGEF11, TNS3, RCAN3, SNX9, CA12, PGAP6, NPAS2, EEIG1, CCNY, FOXRED2, MORC4, TENM3, CCDC3, IPO9, CRACD, SH3TC2, ZDHHC4, ARPC5, ACBD6, BMPR1A, SEMA3C,
ACAT1, TBC1D9B, ABLIM3, GTF2I, FBXW8, EXOC6, TMEM164, ADCK2, OTUB2, SCAMP2, CPLANE1, MTFMT, HSD3B7, PLEKHA3, SCOC, RAP2B, PSD3, AIDA, EDIL3, RBL2, EMP3, GALNT11, VPS53, CCNYL1, PCDHGB2,
THSD4, JADE2, ERO1A, PODXL, TGFBR2, SGMS1, SRSF4, ADSS2, SLC41A2, ITGA6, HDLBP, TMEM185B, ANP32B, GNAO1, KDM4B, YEATS2, SGPP1, THBD, GFM2, NACC1, TRERF1, PPARG, TNFRSF10B, ULK3, SCAMP4,
DDAH1, CPNE1, HADHA, EMP1, TLN2, FZD6, ARHGAP31, MICALL1, PAFAH1B1, NME6, FAM114A1, DELE1, FARS2, PDSS2, IQGAP1, VPS8, SUFU, ATAD1, PMP22, TNRC18, AP3S1, MAL2, CAND1, WWP1, C2CD2,
RBMS3, SH3GLB1, DIAPH2, FZD8, BCL9L, HECW2, KCNN4, PLEKHB2, P2RY2, UXS1, MMS19, CEMIP, TUBA1A, IL15RA, SH3BP4, GTF3C6, VEZT, ZNF532, SCARB2, LMNA, ABCC10, EMB, MAMLD1, SLC35F3, BRD9,
DPYSL2, NRP2, IL17RD, ECE1, APBB2, EXT1, B4GALT2, DOCK1, TGFBR3, CPPED1, CCP110, PPP1CA, L1CAM, PLXNA1, SLC44A2, PRSS22, DUSP4, CRACR2A, SLC38A12, NMT1, FAM168A, PRR14, VIPR1, COL6A3, SUCLG2,
ENDOD1, CORO2B, EIF5A2, VPS36, NADK, PGGT1B, MRC2, TPM4, KCTD12, GNPTAB, OLFML2A, CALU, KLF6, PAPSS2, CDC27, AHCYL2, HIC1, ATP2B4, PTMA, OGDH, ANTXR1, DOCK5, HPCAL1, MFHAS1, TCEA1,
RHOB, FARP1, SH3RF3, POLDIP2, PITPNM2, VTI1A, SLCO3A1, WBP11, CASP7, GALNT5, CKAP4, HSP90AA4P, CREBBP, TMEM214, NIPSNAP2, COL13A1, STEAP3, LARP4B, VSTM2L, PPP3R1, MEGF9, PPL, UNC13B, TM9SF4, H6PD,
ATP8B2, RBM3, TMEM183BP, ARMC8, AFAP1, RALGPS1, KLHL29, ANK2, STN1, DNAJB1, TNFRSF10A, CLMP, NDE1, MPZL1, CFAP97, NEK1, IGF2BP2, PDIA4, UFSP2, ABR, KLF13, RAC1, ATP1A1, SIPA1L3, CAST,
EIF2D, MINPP1, PFKL, MFSD6, GLS, SEC24D, GNB1, JAZF1, SYNJ2, ENPP1, ZNF395, AHCYL1, OPA3, VGLL4, GPX7, PNMA1, RDX, BICRAL, EDEM1, OSBPL10, SPPL2A, FNBP1, VPS35L, ARHGEF1, DOCK10,
TANC2, UBE2L5, ACTR3, IARS2, ZNF704, ACTN4, ERCC6L2, DOCK9, SMPD1, MTDH, SNAI2, KIF20B, GPC1, AK3, GOLGA4, SMARCB1, TIMP2, PTBP3, TPM3, PRKACB, AGPAT3, AK4P3, EPHB2, CLPTM1, PEMT,
STAT5B, CCNYL3, FXN, WNT5B, CTBP2, HMGA2, NFIX, MTCL2, PTGR1, BUD13, TIMELESS, NDRG3, MAP4K4, RIN2, BMAL2, GSN, EXOC5, FBN1, CAMK1D, TRIM47, PIP4P2, ZNF703, RASA3, GOLIM4, SLC11A2,
LRRFIP1, SMARCA4, CNOT8, ATXN7L3B, MAP4, NSD2, MYH9, MBD6, NRROS, VEZF1, FAM53B, SYNE3, FLRT2, SORCS2, PDHB, BAG2, FRMD4A, PACS1, PSMG2, ROCK2, LRRC58, PITPNM3, SLAIN2, ZNF598, G3BP2,
EXOSC1, COMMD8, THRA, PRR11, MACF1, ACTR8, GRB2, SCARA3, IMMT, OTUD4, CAVIN1, NCF2, PRKX, TENT4A, FAM219A, DNAJB12, RETREG2, P4HA2, SNTB2, EEF2K, EXOC4, SF3B1, PTPRE, TNRC6C, ADGRG1,
CCDC15, RAP1GDS1, STX3, PCTP, SLCO4A1, MARVELD1, CMTM3, CNIH3, USF2, PRXL2A, CDKN2C, LTBP1, PUDP, TGFB1I1, OSTM1, CREB3L1, PRAG1, SSH2, PTPN9, MYADM, SNX21, PDP1, ARF6, UBE2E2, DDR1,
EFNB2, SPIDR, PLXNA2, ARSJ, PCBP2, GTF3A, DNAAF9, NGFR, DYNC1LI2, CDCA8, POMGNT1, BACE2, RASSF3, XRCC5, RPS6KB2, DGKD, GALNT12, EBPL, PIGB, GLI2, PHACTR4, WASF2, EFCAB14, HEXIM1, BCL2,
NHSL3, CSF1, TUBB, FOSL2, SF3B2, PIK3CA, ITPKB, PARVA, ZNF787, TBC1D1, AK4, PRMT2, RAP2C, GNB4, AGAP1, USP19, CLIP2, SMARCD1, AFAP1L1, PLEC, MAML2, UTRN, ARHGAP22, FILIP1L, GBE1,
CCNYL2, TMEM170A, PDE4A, MYO9B, VANGL1, ZNF385A, PDCL3, GINS2, CTSC, MED16, TTC7A, BHLHE40, RCSD1, COPS7A, ACTB, LEPR, WNT9A, RHOBTB2, ST3GAL2, COL8A1, LAMTOR1, MKNK2, RNF145, KIAA1549, DALRD3,
SUMO2, ZNF804A, METTL9, ZBTB43, DOP1B, MYD88, AHNAK, IDS, SPRY2, PGM1, HMGB1, TMEM129, DLG5, CTIF, CARMIL1, HDGFL3, PHF2, SRD5A1, FBXL17, GLE1, FCF1, USP11, TRIOBP, NDEL1, GLTP,
PRKY, S100A2, NCOA3, NR3C1, ZBTB7A, FAM120A, SHKBP1, PTPRA, SMYD3, EIF4G3, GRIK4, KAT2B, TMED2, CDH4, DPP3, RNF135, STARD3, F2RL1, YIPF5, PBRM1, UQCRC2, ME1, SH3D19, TAF5L, AFDN,
CUX1, TRAM2, YEATS4, CHST10, RTN4, SEMA4D, MED14, AURKA, NPRL3, AREL1, PPM1A, NR2F6, DNM2, ANGPT1, SKIC3, EML4, DPYD, ESYT2, MSRB3, CLIP1, ASF1B, CASK, MVB12B, CABLES2, NCK2,
DERPC, TPM1, MAN2B2, GNAI2, PANX2, ZFYVE21, RBMS1, KAZN, CDK14, FUT8, UBASH3B, F2RL3, CHST11, ELK3, NDST1, ANXA4, SPRED1, ZFP90, HSP90AA1, FAM171A1, CAV1, PRXL2C, MAD1L1, CSGALNACT2, B4GALT1,
TBC1D5, DAG1, BMPR2, PNPLA6, TBC1D22A, GCN1, BTBD1, DHRSX, XPR1, USP40, RIN3, MZT1, TGOLN2, UBE2L3, BCKDK, PLEKHM2, HSPA5, PLCL2, TMEM245, TAOK3, NFIC, TNFRSF10D, PFKFB4, CALR, NADSYN1,
SERPINH1, TIAM2, MBD5, SMPD4, CFDP1, KDELR1, ANKH, KIAA0930, CSTPP1, MAN1A1, ARPP19, TNFRSF10C, PRKAR2B, BAZ1A, WIPF1, TMEM216, CARM1, WSB1, TAX1BP3, SLC37A2, COPG2, ATL1, OPA1, AHNAK2, SLC9A7,
ARL15, CHST15, GAS6, LITAF, EDN2, MLXIP, PHTF1, RPL7L1, SHMT1, CUL7, DNM1L, CHTF8, MAN1A2, CRTAP, EPS8, SRPK2, MFSD12, SLC38A1, RYBP, HP1BP3, CLIP4, ACTR1A, STK3, FBXO27, SUSD1,
COMMD7, LRRC61, HEBP2, PIAS4, CEP55, LRFN3, CDC50A, ATP9A, APOL6, DGKZ, CRTC1, KCNQ5, MAP1B, FLNB, CELSR1, ITPR3, PLPP2, PRELID1, CUL1, PXDN, SUPT3H, RTN2, RAB31, EGFR, ITGB5,
RAB2A, CDK5R1, PPP6R1, RHOD, PIP4K2A, GALNT7, FAM20C, ARRB1, DNAJC6, PCBP4, UBE2F, SOCS1, LPGAT1, SRSF10, OSBPL1A, ARF3, LIMS1, TMEM183A, CDK16, COPG1, CD276, MYO5A, SNX6, ITGA2, PGAM5,
LHFPL2, SVIL, SHLD2, RABGAP1L, ADORA2B, RAB11FIP1, ACTG1, MAPK13, ARSI, USP34, FN1, AP5S1, CYB5R4, LIMA1, JDP2, PPIL1, TMEM44
